# palmoplantar keratosis

Organism: Xenopus laevis
Source: Alliance of Genome Resources disease annotations
Evidence codes: IEA electronic annotation

A keratosis characterized by abnormal thickening of the palms and the soles.

Associated genes (6):
- gja1.L (gap junction protein alpha 1 L homeolog): implicated via orthology, IEA based on GJA1 (Hsa)
- gja1.S (gap junction protein alpha 1 S homeolog): implicated via orthology, IEA based on GJA1 (Hsa)
- jup.L (junction plakoglobin L homeolog): implicated via orthology, IEA based on JUP (Hsa)
- jup.S (junction plakoglobin S homeolog): implicated via orthology, IEA based on JUP (Hsa)
- krt9.L (keratin 9, gene 1 L homeolog): implicated via orthology, IEA based on KRT9 (Hsa)
- krt9.S (keratin 9, gene 1 S homeolog): implicated via orthology, IEA based on KRT9 (Hsa)

Further genes annotated to more specific terms (25):
aagab.L, aagab.S, aqp5.L, aqp5.S, ctsc.L, ctsc.S, dsg1.L, dsg1.S, dsp.L, dsp.S, gjb2.L, gjb2.S, kank2.L, kank2.S, ltv1.L, mbtps2.L, perp.S, rhbdf2.L, rhbdf2.S, snap29.L, snap29.S, trpv3.L, trpv3.S, wnt10a.L, wnt10a.S

Identifier: DOID:3390
Synonyms: Hyperkeratosis Palmaris et Plantaris; Keratosis Palmaris et Plantaris; Palmoplantar Keratoderma; Palmoplantar Keratodermas; palmo-plantar keratodermas; Palmoplantar Keratoses
Parent terms: is a keratosis; is a Genetic Skin Diseases
Child terms with annotated genes: nonepidermolytic palmoplantar keratoderma (10); Bart-Pumphrey syndrome (2); CEDNIK syndrome (2); punctate palmoplantar keratoderma (2); inflammatory poikiloderma with hair abnormalities and acral keratoses (1); keratosis palmoplantaris striata (4); Vohwinkel syndrome (2); palmoplantar keratoderma-deafness syndrome (2); palmoplantar keratoderma-esophageal carcinoma syndrome (2); Schopf-Schulz-Passarge syndrome (2); mutilating palmoplantar keratoderma with periorificial keratotic plaques (4); Papillon-Lefevre disease (2); Diffuse Palmoplantar Keratoderma (4); Alopecia Congenita Keratosis Palmoplantaris (2)
